Gene list: CHAGOK1 (part 1 of 2)
Species: Homo sapiens
Database: Harmonizome dataset CCLE Cell Line Gene CNV Profiles
Set type: cell line
Association: gene-cell line associations by copy number variation of gene across cell lines
Measurement: copy number variation by microarray

High copy number (1419):
FKBP11, WNT1, WNT10B, HGSNAT, NKX6-3, LINC00938, SLC38A1, SLC38A2, LOC286059, PCED1B-AS1, HMGCS1, HOOK3, AMIGO2, SELENOP, MECOM, NIM1K, ZBTB35, SCAF11, CCL28, RND1, CCDC152, H1-7, PCED1B, LOC254896, MIR4698,
POTEA, GHR, FGF10, TNFRSF10C, TNFRSF10D, MIR486-1, ZNF641, ANXA2R, SLC38A4, DDX23, CACNB3, LOC648987, LOC153684, DRC2, DDN, PRKAG1, POMK, FNTA, ARF3, ARID2, HCN1, LOC100132356, ANO6, GPR160, SAMD7,
LRRC34, LOC100128164, SEC62, LRRIQ4, LRRC31, TMEM267, NNT, PAIP1, C5orf34, PHC3, OR8S1, SLC48A1, HDAC7, RAPGEF3, SKIL, PRKCI, CPLANE2, ARHGEF19, SPATA21, NECAP2, CROCCP3, SP140L, ANP32D, LYLDT1, SZRD1,
FBXO42, ANK1, KAT6A, MIR4701, ADCY6, SPMIP11, SNORA2C, CCDC184, PFKM, ENDOU, LALBA, KANSL2, VDR, RPAP3, SNORA2A, SNORA2B, OR10AD1, CCNT1, MIR1291, ASB8, TMEM106C, PCDH11Y, UQCRHL, SLC25A34, AGMAT,
FBLIM1, DNAJC16, CTRC, TMEM82, CASP9, CELA2B, CELA2A, EFHD2, MYNN, TERC, ACTRT3, EPHA2, ZNF654, C3orf38, SPEN-AS1, DIRC3, TNC, DDI2, NAE1, HHIP, HHIP-AS1, TTTY22, HBZ, COL2A1, SENP1,
RERE, YY1P2, HTR1F, CGGBP1, TMEM51-AS1, ZBTB17, SRARP, SPEN, FAM131C, CLCNKB, HSPB7, PSMA7, SS18L1, LSM14B, CLCNKA, MTG2, HRH3, VWA5B1, DELEC1, PADI6, PADI4, RCC2, SDHB, PADI2, PADI1,
TGIF2LY, ZMAT4, TERB1, MIR3921, MIR1257, AK4, GNB1, MIR4515, TM6SF1, RAMAC, PADI3, CPEB1, LOC283692, LOC338963, AP3B2, LOC283693, WHAMM, FSD2, SCARNA15, PLA2G5, PLA2G2F, PLA2G2D, MIR4794, PLA2G2C, UBXN10,
PLA2G2A, POU1F1, CHMP2B, MIR4795, BNC1, KLHDC7A, PLA2G2E, OTUD3, MIR4695, ALDH4A1, TAS1R2, AKR7A2, SLC66A1, PAX7, IGSF21, ACTL8, EMC1, AKR7A3, MRTO4, LOC100506730, GSPT2, SMAD4, VGLL3, C15orf40, BTBD1,
DYNC1LI2, ATP13A2, MFAP2, CRIM1, ARHGEF10L, OR14I1, LINC00278, RPS4Y1, ZFY, XGY2, SRY, HTR6, NBL1, MICOS10, MICOS10-NBL1, RNF186, TMCO4, OR2T27, CAPZB, CMSS1, FILIP1L, MIR3671, MIR101-1, SPIDR, HDGFL3,
ESPNP, SH3GL3, MIR548AP, MIR4758, RPS21, CABLES2, RBBP8NL, OSBPL2, RAVER2, CACHD1, UBR4, AKR7L, NUDT10, NUDT11, EFL1P1, CYP4A11, CYP4X1, CMTM4, PLEKHM2, USP9Y, DDX3Y, GYG2P1, TAF4, UTY, TTC13,
MIR1182, FAM89A, ARV1, FSAF1, GNPAT, LOC149373, CAPN9, AGT, COG2, ADRM1, LAMA5, ZNF692, ZNF672, MIR3124, PGBD2, SH3BP5L, GATA5, BMP15, TRABD2B, TTTY15, CYP4A22, FHAD1, NMB, TMSB4Y, NLGN4Y,
NLGN4Y-AS1, LINC00933, WDR73, CYP4Z2P, CYP4B1, ZSCAN2, SCAND2P, CYP4Z1, FOXE3, FOXD2-AS1, FOXD2, CMPK1, ALPK3, PDE8A, SLC28A1, LYPD8, SEC11A, ZNF592, AGBL1, TRIM67, C1orf198, PRKY, HERC2P2, KAZN, TEX38,
EFCAB14-AS1, EFCAB14, ATPAF1, IFFO2, FAAHP1, KLHL25, MIR1276, TAL1, PDZK1IP1, LINC00853, STIL, SRRD, HPS4, TFIP11, ASPHD2, LOC100128531, CRYBB2, UBE2Q2P1, LHFPL7, TOP1P2, PIWIL3, AMELY, HOMER2, FCRL1, CD5L,
LOC646268, DLGAP3, SMIM12, HPDL, MUTYH, TOE1, MMACHC, PRDX1, CCDC163, NASP, RPS15AP10, CCDC17, TMEM69, GPBP1L1, UROD, HECTD3, ZSWIM5, TTTY16, TTTY12, LOC100506384, CRYBB3, TTTY11, EDN3, RBMY1A3P, TTTY18,
TTTY19, KIAA1671, CLDN11, KIRREL1, KNCN, MKNK1-AS1, DMBX1, MKNK1, MOB3C, SHROOM4, NSUN4, FAAH, SNORD127, FKBP3, CDH4, PRPF39, FANCM, SKINT1L, SGSM1, FCRL2, SLC5A9, CD1D, TBL1Y, SYT4, LINC01144,
AKR1A1, TESK2, KLHL27, RIT2, FCRL3, SYCE1L, TMEM53, MIR5584, EIF2B3, MIR646HG, CDH26, KLHL28, MIR4533, TSPAN1, LURAP1, POMGNT1, PHACTR3, KIF2C, SNORD46, SNORD55, BEST4, SNORD38B, SNORD38A, RPS8, DYNLT4,
MST1L, BTBD19, PLK3, PTCH2, ZNF831, BEND5, TOGARAM1, PPP1R3D, FAM217B, SYCP2, UQCRH, LRRC41, RAD54L, RBMY3AP, KLHL17, PLEKHN1, HES4, PERM1, ISG15, GRK3, IL2, ADAD1, MIR4719, ARMH1, NELFCD,
SLMO2-ATP5E, PRELID3B, TUBB1, CTSZ, ATP5F1E, PRDM5, FGF2, IL21, CETN4P, BBS12, BLTP1, RNF220, DORIP1, LOC100130417, RAB22A, NOC2L, JAK1, KLF17, DMAP1, CROCC, ERI3, NUTM2A-AS1, TMEM51, GNAS, ANKRD50,
APCDD1L, SNRPD3, APCDD1L-DT, LRRC75B, MIR302F, HAUS1, ARK2N, ATP5F1A, PIAS2, HDHD2, IER3IP1, SMAD2, ELOA3BP, ELOA2, ELOA3DP, ELOA3P, KATNAL2, GGT1, NUDT6, SMIM43, ANXA5, PP12613, CCNA2, EXOSC9, BBS7,
TRPC3, NUDT7, ADAMTS18, ARK2C, LOXHD1, POM121L10P, BCRP3, SAMD11, RNF138, RNF125, SEZ6L, CCDC24, B4GALT2, DPH2, ATP6V0B, IPO13, ARTN, NPEPL1, STX16-NPEPL1, STX16, NDNF, VAPB, MIR296, MIR298, GNAS-AS1,
GUCD1, LOC100288069, MIR4319, MAD2L1, SETBP1, TTR, TRAPPC8, B4GALT6, DSG2, SLC25A52, MAST2, LOC100652770, DSG1, MYOZ2, TNIP3, PIKFYVE, SLC6A9, CLEC3A, IDH1-AS1, IDH1, AGRN, THBS1, PPCS, DSC1, C1orf210,
PPP4R1L, RNF223, RBM38, PMEPA1, MIR4532, ZBP1, PCK1, CTCFL, CDIN1, CIMIP1, C4orf33, DSC2, HSPA4L, PLK4, SPRR2G, SPRR2C, SLC25A31, LORICRIN, LELP1, PRR9, MAP3K21, ARLN, USP53, FABP2, DSG3,
LINC01061, ST8SIA5, MED8, HYI, SZT2, SMCHD1, VAT1L, SLC14A1, CCNYL1, MIR4775, FZD5, PLEKHM3, FAM41C, CRYGB, CRYGC, CRYGD, CRYGA, LOC100507443, PTPRF, MIR5702, KDM4A-AS1, KDM4A, UPB1, DSC3, LINC00115,
ZMYND12, SPRR2F, C1orf159, CDK5R2, CHPF, MIR3132, PPIH, CCDC30, YBX1, LOC100129924, ZNF691, C1orf50, P3H1, CLDN19, SVBP, ERMAP, SLC2A1-DT, KIR3DL3, ASIC4, TMEM125, PSTPIP2, DSG4, ADORA2A, SQOR, ADORA2A-AS1,
ADAMTSL3, INTU, MIR4268, PGLYRP3, PGLYRP4, WNT6, WNT10A, METTL14, LINC01342, MIR429, MIR200A, MIR200B, SP140, SLC16A14, FAT4, MIR2054, S100A7P3, S100A7A, SPRY1, LINC01091, FSIP1, PCDH10, DES, GMPPA, SPEG,
AGBL4, SIGLEC15, EPG5, SLC14A2, GGT5, ABCB6, POM121L9P, METTL21A, CREB1, MIR4439, H3P6, SUSD2, LOC200726, CHCHD10, C22orf15, VPREB3, ZNF70, LOC645513, MIR3130-1, MDH1B, MIR3130-2, FASTKD2, CPO, LINC01128, DYTN,
LTAP1, HAX1, UBAP2L, AQP10, ATP8B2, CFAP141, TPM3, MIR190B, RHBDD1, LINC00907, SMARCAL1, LOC646736, RIMKLA, POM121L8P, NYAP2, SPRR2E, MIR3131, CRYBA2, CFAP65, IHH, LOC100129175, FEV, LINC00608, MIR375, ATG9A,
COL4A4, CDC20, ELOVL1, SYNPO2, TMEM198, SLC2A1, DUX4L7, S100A7, SLC4A3, PCDH18, EBNA1BP2, CFAP144, SNHG8, SNORA24, CFAP57, IL6R, MIF, MIF-AS1, DNPEP, RPS27, DENND4B, SLC39A1, RAB13, JTB, CRTC2,
CREB3L4, SLC27A3, GATAD2B, ILF2, NPR1, SNAPIN, CEP170P1, MON1B, CYP27A1, PRKAG3, ST3GAL3, PABPC4L, TNFRSF18, SEC24D, LARP1B, TTLL10, B3GALT6, SDF4, TNFRSF4, SP110, CABIN1, PGRMC2, POM121L1P, GGTLC2, PDE5A,
PRAME, DRC8, TNP1, EEF1B2, SNORA41, SNORD51, CMKLR2, ZDBF2, CNOT9, NHEJ1, SLC23A3, S100A6, ZFAND2B, RETREG2, DNER, CNPPD1, TOP3B, S100A9, KIR2DL3, IGFBP2, RPL37A, IGFBP5, CXCR1, S100A8, MMP11,
ADAM23, KCNE4, SMARCB1, RGL4, MIR2355, S100A13, S100A14, S100A16, S100A1, CHTOP, GUCA2A, GUCA2B, FOXJ3, KLF7, MIR5703, TBC1D9, NBPF11, IRS1, RESP18, MIR153-1, STK16, DNAJB2, GLB1L, ANKZF1, PTPRN,
TUBA4A, TUBA4B, MPL, TIE1, OBSL1, PRSS12, KIF26B, INHA, STK11IP, NOAZFP, ZNF669, LINC02897, NDUFS1, OR2T5, ZNF670, INO80D, NDST3, INTS3, WDFY1, SCG2, MRPL44, AP1S3, SERPINE2, FAM124B, TTLL4,
GPBAR1, AAMP, PNKD, ARPC2, CATIP, TMBIM1, STK36, RNF25, PLCD4, ZNF142, BCS1L, ABHD18, MFSD8, C1QTNF12, UBE2J2, RNF150, SLC7A11, LOC648691, OR2L1P, OR2L5, OR2AK2, PID1, MFF, TRIP12, ZNF280A,
ZNF280B, S100A5, CYP20A1, SLC19A4P, SLC11A1, VIL1, CTDSP1, MIR26B, USP37, ICOS, SLC2A11, CD28, CTLA4, CCL20, DERL3, CXCR2, S100A4, S100A3, S100A2, FBXO36, CARF, GUSBP11, ZNF496, VN1R5, NLRP3,
OR2B11, LINC00499, OR2C3, GCSAML-AS1, OR2W5, OR2G3, AGFG1, GCSAML, OR2G2, UCP1, NUP210L, S100A12, EDN2, CES5AP1, AKAP13, TMEM191B, PI4KAP1, RIMBP3, CUL3, MIR3916, GCSHP3, PPM1F, LOC391322, GSTT1, SPHKAP,
LINC00616, OR2L3, OR2L2, OR2T4, OR2M1P, OR2T33, OR2M7, OR14C36, OR2T12, OR2M2, OR2M4, OR2M3, OR2M5, SPECC1L, CXCR2P1, RUFY4, OR14A16, OR11L1, OR2W3, OR1C1, TRIM58, OR13G1, OR6F1, ELMOD2, RAPH1,
ABI2, LINC01341, GSTTP2, SLC19A3, IGLL1, NOCT, LOC255654, ZDHHC8BP, COL4A3, IL15, ZNF695, HIVEP3, SGPP2, ZNF124, QRFPR, OR2G6, OR2T6, ZNF670-ZNF695, IGLL5, OR2L8, OR2T8, SLC12A1, SCOC-AS1, SCOC, CLGN,
OR2T1, TNS1, SCCPDH, JADE1, CTXN2, TFB2M, FARSB, OR2T3, WDR12, NBEAL1, MIR650, IGLL3P, LOC642423, PTEN, FBN1, EPHA4, SLC7A11-AS1, AHCTF1, ACSL3, VPREB1, MGARP, NDUFC1, NRP2, NXPH2, KCTD18,
SPOPL, FZD7, DUT, SUMO1, AFG2A, MGST2, DAW1, CNST, MOGAT1, SLC24A5, MYEF2, EID1, CEP152, SHC4, CROCCP2, YPEL1, ELF2, POU4F2, ORC2, NIF3L1, NDUFB8, SEC31B, RAB33B, SETD7, TSPY2,
SDF2L1, CCDC116, YDJC, PPIL2, MIR301B, MIR130B, HNMT, MAPK1, GP1BB, SEPTIN5, SEPT5-GP1BB, OR2L13, SNORA12, RTL10, THSD4, CWF19L1, NAA15, SCARNA5, SCARNA6, ATG16L1, SGO2, ZBTB20, FBXW4P1, MIR1287, LOXL4,
MIR1471, COPS7B, NPPC, PDE6D, PTMA, SP100, MAEL, CNNM1, BMS1P20, HIC2, POGK, TADA1, AOX1, FMO9P, MYCBP, RRAGC, LRBA, CASP8, FLACC1, SNORD70, DRICH1, CRYBB2P1, MIR185, WNT8B, LSM6,
CLK1, PPIL3, LINC01095, HIF1AN, SLC10A7, RCSD1, CCDC140, MPZL1, SPATS2L, BLOC1S2, OLMALINC, SCD, USP38, NKX2-3, ILDR2, TBX1, GNB1L, CHUK, CPN1, ERLIN1, STYXL2, GPA33, USP40, MIR5001, MIR4761,
ARVCF, MSL3B, HJURP, LOC100507140, ARMC9, BZW1, AOX2P, FRAT1, B3GNT7, SAG, MIR4777, DGKD, ARHGAP19, EIF4E2, NEU2, INPP5D, NGEF, UGT1A1, LOC100286922, PSMD1, HTR2B, TMEM237, R3HCC1L, ALS2, C2orf72,
SPATA3, SPATA3-AS1, LOC151475, LOC151484, GPR55, CAB39, MPC2, SPP2, GOT1, ZNF827, TXNRD2, SNORC, ARL4C, MIR4685, HPS1, PYROXD2, GJA9, GJA9-MYCBP, STRADB, TRAK2, SNORD11, SNORD11B, LINC00471, MIR30C1, MIR30E,
NUCLEOLIN, NMUR1, SNORD82, SNORA75, SNORD20, MAB21L2, PPIAL4E, TRMT2A, MIR3618, MIR1306, DGCR8, TANGO2, RNU6-34P, RNU6-33P, NFYC-AS1, GALK2, CASP10, PAX3, ENTPD7, CUTC, COX15, SLC25A28, UBE2L3, PKD2L1, CREG1,
POU2F1, MARVELD1, TIGD1, TTC29, CD247, ANKRD2, C10orf62, MIR548T, FRAT2, ITM2C, RAB9BP1, MIR4269, MMS19, NOP58, MPP4, CDK15, MMAA, C4orf51, GPR161, GOLGA7B, TIPRL, SFT2D2, DCAF6, CRTAC1, RIMS3,
KIAA0040, LOC284865, LINC00896, FGF7, AKIRIN1, MACF1, NDUFS5, ZDHHC8, LOC388849, RANBP1, INPP4B, SCMH1, SLFNL1, CTPS1, SLFNL1-AS1, NDUFA10, EDNRA, RAB36, BCR, LOC150935, DNAJB3P, UGT1A3, GUSBP5, CFLAR-AS1, NDUFB3,
CFLAR, UGT2B15, DTWD1, SATB2-AS1, MAIP1, TYW5, C2orf69, NBPF1, LRP5L, FTCDNL1, MIR4799, DDT, DNMBP-AS1, DNMBP, SFRP5, ZFYVE27, CHRNG, CHRND, ECEL1, PP14571, MIR149, ALPI, PRSS56, MORN4, PI4K2A,
HOGA1, UBTD1, RC3H1, TEX44, GPR52, MIR2467, MGC16025, MIR557, LOC100505918, XCL2, XCL1, ATP1B1, RRP12, TBX19, ANKRD36BP1, ADCY10, ABCE1, ANAPC10, MTERF4, MRPS14, CACYBP, TNN, HYCC2, COMT, MIR3658,
MIR1286, RHBDL2, CATSPERT, MIR4786, OR6B3, PRR21, ARFIP1, OR6B2, COPS9, OTOS, SMARCA5, FAM227B, TMEM191C, DUSP28, DDTL, RNF175, TLR2, LOC200772, SERPINC1, UGT1A9, UGT1A4, UGT1A5, UGT1A6, UGT1A7, UGT1A10,
YY1AP1, NFYC, RNPEPL1, CAPN10, GPR35, SATB2, PPP1R7, ACKR3, POU3F3, DCLK2, ABCC2, EFHD1, GPC1, TMEM184C, ANKMY1, GBX2, AVPI1, LBX1-AS1, LBX1, FAM117B, SLC19A2, CCDC181, BLZF1, MRPS9, EXOSC1,
PGAM1, ZDHHC16, SEPTIN2, MIR3140, KCNQ4, CITED4, OTUD4, TMCO1, ANXA2P1, FHDC1, TIGD4, METTL18, SMAD1, SCYL3, TMEM154, AGXT, MAB21L4, MND1, ARHGAP10, MIR4441, TMEM131L, FREM3, TWIST2, FLJ43879, UGT1A8,
ZNF684, SNORD47, SNORD44, SNORD81, SNORD80, ZBTB37, GAS5, SNORD77, SNORD74, SNORD75, SNORD78, SNORD79, SNORD76, GAS5-AS1, SNED1, HSD17B7, CCDC190, GYPE, AQP12B, ATP8B4, DGCR6L, FAM78B, MIR921, TNFSF4, TRPM8,
SEPTIN14P20, LOC100506023, DRC11, TNFSF18, ANO7, PASK, GATB, SCLT1, HDLBP, TRIM2, ASB18, MST1P2, KAZALD1, TWNK, MRPL43, SFXN3, MIR608, PDZD7, LZTS2, SEMA4G, C2orf80, AGAP1, TLX1NB, TLX1, GSTT2B,
METTL13, ARHGAP19-SLIT1, SLIT1, STK25, LOC440700, MGST3, ALDH9A1, VAMP4, MYOC, F5, LINC00626, FIRRM, ALDH1A2, SELP, PRSS48, ASB1, RTN4R, SELL, MIR4453HG, MIR4453, DPT, NTMT2, MIR3119-1, MIR3119-2, SLF2,
LOC100505795, PAX2, AQP12A, MAML3, RGS4, EXO5, PANTR1, MIR214, DNM3OS, MIR3120, MIR199A2, ZRANB3, SUCO, SH3BP4, CENPL, PRDX6, LINC01114, LINC01102, SLC9C2, LOC100287010, AQP9, PRMT9, FASLG, PGAP1, ICA1L,
DDR2, LINC00470, PI4KAP2, RBM44, LRRFIP1, RXRG, IFT54, LMX1A, FARP2, SELE, LINC01107, LOC100507600, MCM6, LCT, CXCR4, DARS1, LRRC52, MIR4440, BMP8A

Low copy number (2256):
MAGEA10, MAGEA5P, CCDC169-SOHLH2, LOC100533997, HTRA1, SPI1, SOHLH2, LOC642236, CTBP2, EPHX3, BRD4, FAM66B, ASB12, MTMR8, MIR664A, SNORA36B, MIR215, MIR194-1, IARS2, BPNT1, SHFL, P2RY11, SNORD105, SNORD105B, DNMT1,
S1PR2, MIR4322, EIF3G, LINC02817, POP1, MIR4471, ERICH5, PABPC1, SNX31, RNF19A, RHOH, MIER1, YWHAZ, ZNF706, NACA4P, SLEAR, PRAM1, ZNF414, ADAMTS10, MIR5680, RRM2B, UBR5, KLF10, SH3PXD2B, NTRK2,
SPIN4, SAXO1, SLC30A10, ACER1, ALKBH7, CLPP, PSPN, ACSBG2, MLLT1, SH2D3A, GPR108, TRIP10, MTDH, GTF2F1, MIR3940, KHSRP, DUSP10, NMD3, SPTSSB, OTOL1, RDH8, AGBL2, FNBP4, HLX, LAPTM4B,
OR2Z1, ACTL9, RPL30, SNORA72, RIDA, COX6C, ANKRD46, FBXO43, POLR2K, OSR2, TMEM61, MIR4426, OR4X1, OR4X2, OR4S1, OR4C3, OR4B1, FBXL12, ZNF846, OR7E24, ZNF699, ZNF559, ZNF177, ZNF559-ZNF177, MBD3L1,
OR7D4, ZNF812P, OR4A47, ZNF561, ZNF561-AS1, ZNF562, ZNF266, MUC16, OR7D2, UBL5, ZNF426, PIN1, OR7G3, OR7G1, ZNF558, OR1M1, OR7G2, ZNF557, MBD3L2, MBD3L3, MBD3L4, MBD3L5, DPP9, DPP9-AS1, NUP160,
SSBP3, LRG1, PLIN4, CD320, TIPE1, MYDGF, HNRNPM, NDUFA7, RPS28, MIR4999, ANGPTL4, RAB11B-AS1, RAB11B, CERS4, MARCHF2, MIR4661, SLC26A7, CLEC4GP1, PLPP3, PRKAA2, CD209, CLEC4G, PIP4P2, USP17L8, USP17L3,
LOC100128573, SOWAHC, MIR4266, SH3RF3-AS1, SEPTIN10, SULT1C2, MIR4265, CCDC138, KANK3, ORC1, PRPF38A, CC2D1B, BTF3L4, KTI12, TUT4, ZFYVE9, ECHDC2, GPX7, AZIN1, MIR548A3, SHISAL2A, ATP6V1C1, ZYG11A, COA7, LINC01278,
RPS27L, TXNDC12, TNFSF14, C3, MIR761, RAB3B, KCNS2, EPRS1, FLJ25758, NDUFA11, VMAC, CAPS, FAM151A, MIR4747, UHRF1, SLC25A23, TUBB4A, SLC25A41, VAV1, DENND1C, TMIGD2, SHD, FSD1, CRB3, MPND,
STAP2, EBI3, ENY2, EBAG9, TRHR, NUDCD1, ANKRD24, OR4C45, SIRT6, CREB3L3, PPAN, PPAN-P2RY11, PLIN3, TICAM1, MIR7-3, MIR7-3HG, NRTN, PRR22, RAVER1, ZGLP1, FDX2, CATSPERD, MICOS13, C3P1, RPL36,
HSD11B1L, ZNRF4, LONP1, SAFB2, MRPL4, MAGOH, CZIB, CPT2, MTCH2, PTPMT1, KBTBD4, FAM180B, NDUFS3, C1QTNF4, TMEM70, ELOC, FLJ39080, STAU2-AS1, MIR2052, SH3GL1, LOC100507634, MIR4422, MIR4746, TMEM74, RPL7,
RDH10, LOC100130301, TSPYL5, IL36A, IL36B, RBM12B-AS1, RBM12B, IL36G, IL38, TMEM67, MTERF3, CIBAR1, SPAG1, BSND, GDAP1, PDP1, MIR378D2, UBE2W, SULT1C3, ZNF121, ZNF560, ZFHX4-AS1, LOC100128568, RANBP3, RFX2,
XAB2, TRAPPC5, MCEMP1, RETN, PCP2, PET100, STXBP2, FCER2, SEMA6B, LRRC69, CAMSAP3, ABCC8, CLEC4M, C8B, GCC2, SULT1C4, NECAB1, OTUD6B, RMDN1, ATP6V0D2, CTXN1, TIMM44, ELAVL1, GEM, LOC100500773,
NIPAL2, SAXO5, ZNF358, C8orf88, CFAP418, PLEKHF2, DMRTB1, SLC25A3P1, DIO1, YIPF1, IFT25, TMEM59, CYB5R5, MRPL37, MIR4781, LDLRAD1, TCEANC2, SULT1C5P, RANBP2, LRRC42, EVI5L, FLJ22184, LYPLA2P2, MYO1F, ODF1,
E2F5, CA1, RBIS, CA13, CA3, CA2, RIPK2, TNFSF9, RNF11, CD70, PI15, TTC4, LRRCC1, CALB1, PKHD1L1, TINCR, FOXD4L1, PAX8, PAX8-AS1, YJU2, IL36RN, DCAF4L2, PTPRS, ANGPTL6, ARRDC5,
ICAM1, DUS3L, DCSTAMP, COL5A3, ARHGEF18, MIR875, MIR599, MIR4782, ABRA, LOC100507564, RAPSN, PSMC3, CELF1, LY96, MIR5681A, MIR5681B, LOC100507205, KCTD3, CHAF1A, TERF1, UQCRB, LINC02906, AURKAP1, PEX2, KCNV1,
SLC35F5, OLFM2, DECR1, ATIC, FN1, PECR, LINC01963, TMEM169, IL7, XRCC5, HEY1, INSR, PSKH2, PROC, MIR4783, MAP3K2, IWS1, LIMS2, GPR17, MYO7B, CYP27C1, SAP130, POLR2D, AMMECR1L, SFT2D3,
HNF4G, CSTPP1, MADD, MYBPC3, NR1H3, ACP2, CPNE3, PLIN5, TMEM64, MCOLN1, FYB2, WWP1, SNAPC2, TGFBR3L, FSBP, PEX11G, NDUFAF6, TP53INP1, INTS8, CCNE2, NDC1, FABP5, MIR3151, PMP2, FABP12
